Organism: Saccharomyces cerevisiae S288C
Source: Saccharomyces Genome Database phenotype annotations

Genes whose perturbation gives this phenotype (3):
- SPE3 (spermidine synthase): null, classical genetics PMID:9073064
- SPE2 (adenosylmethionine decarboxylase SPE2): null, classical genetics PMID:2062864
- SPE1 (ornithine decarboxylase SPE1): null, classical genetics PMID:7492339

Phenotype: chemical compound accumulation: absent (spermidine)
Parent terms: is a chemical compound accumulation: absent
